Organism: Homo sapiens
Source: Human Phenotype Ontology gene annotations

Genes with this phenotype in their diseases (2):
- FH (fumarate hydratase): hereditary leiomyomatosis and renal cell cancer (OMIM:150800, occasional)
- FLCN (folliculin): Birt-Hogg-Dube syndrome 1 (OMIM:135150, 1/51)

Phenotype: Cutaneous leiomyosarcoma
The presence of leiomyosarcoma of the skin.
Identifier: HP:0006755
Parent terms: is a Neoplasm of the skin; is a Leiomyosarcoma
